# Tenocytes, Skeletal muscle

Organism: Mus musculus
Source: singleCellBase
Tissue: Skeletal muscle

Markers, PMID 30922843 (4):
- Col1a1 (collagen, type I, alpha 1)
- Tnc (tenascin C)
- Scx (scleraxis scleraxis bHLH transcription factor)
- Tnmd (tenomodulin)

Papers: High-Dimensional Single-Cell Cartography Reveals Novel Skeletal Muscle-Resident Cell Populations
